Organism: Homo sapiens
Source: Harmonizome dataset DISEASES Text-mining Gene-Disease Association Evidence Scores
Set type: disease
Association: gene-disease associations from automated text-mining of biomedical literature
Measurement: association by text-mining

Genes (62):
- F3 (coagulation factor III, tissue factor)
- F10 (coagulation factor X)
- FUBP3 (far upstream element binding protein 3)
- ITGA2B (integrin subunit alpha 2b)
- AGTR2 (angiotensin II receptor type 2)
- STXBP5 (syntaxin binding protein 5)
- PLAT (plasminogen activator, tissue type)
- SELP (selectin P)
- ADAMTS18 (ADAM metallopeptidase with thrombospondin type 1 motif 18)
- PROC (protein C, inactivator of coagulation factors Va and VIIIa)
- P2RY12 (purinergic receptor P2Y12)
- PRCP (prolylcarboxypeptidase)
- SERPIND1 (serpin family D member 1)
- FUT7 (fucosyltransferase 7)
- TLN1 (talin 1)
- IGHV3-30 (immunoglobulin heavy variable 3-30)
- CPB2 (carboxypeptidase B2)
- STX4 (syntaxin 4)
- VAV3 (vav guanine nucleotide exchange factor 3)
- ZNF85 (zinc finger protein 85)
- F2 (coagulation factor II, thrombin)
- PLG (plasminogen)
- SERPINC1 (serpin family C member 1)
- KNG1 (kininogen 1)
- CBS (cystathionine beta-synthase)
- DDAH1 (dimethylarginine dimethylaminohydrolase 1)
- VWF (von Willebrand factor)
- KLKB1 (kallikrein B1)
- SCARB2 (scavenger receptor class B member 2)
- CD36 (CD36 molecule (CD36 blood group))
- FYN (FYN proto-oncogene, Src family tyrosine kinase)
- SERPINE1 (serpin family E member 1)
- F2R (coagulation factor II thrombin receptor)
- SCARB1 (scavenger receptor class B member 1)
- APLP2 (amyloid beta precursor like protein 2)
- THBD (thrombomodulin)
- SERPINB1 (serpin family B member 1)
- F7 (coagulation factor VII)
- BDKRB2 (bradykinin receptor B2)
- AKT3 (AKT serine/threonine kinase 3)
- GP6 (glycoprotein VI platelet)
- SERPINE2 (serpin family E member 2)
- PROCR (protein C receptor)
- VAV1 (vav guanine nucleotide exchange factor 1)
- MFGE8 (milk fat globule EGF and factor V/VIII domain containing)
- P4HB (prolyl 4-hydroxylase subunit beta)
- SRC (SRC proto-oncogene, non-receptor tyrosine kinase)
- VASP (vasodilator stimulated phosphoprotein)
- P2RX7 (purinergic receptor P2X 7)
- SELPLG (selectin P ligand)
- CX3CL1 (C-X3-C motif chemokine ligand 1)
- NOS3 (nitric oxide synthase 3)
- APOE (apolipoprotein E)
- AKT2 (AKT serine/threonine kinase 2)
- LDLR (low density lipoprotein receptor)
- NOX4 (NADPH oxidase 4)
- CTSG (cathepsin G)
- PDE4A (phosphodiesterase 4A)
- LYN (LYN proto-oncogene, Src family tyrosine kinase)
- CD63 (CD63 molecule)
- MAP4 (microtubule associated protein 4)
- ANXA5 (annexin A5)

Set: carotid artery thrombosis
